Disease: holoprosencephaly 2
Species: Rattus norvegicus
Database: Rat Genome Database disease ontology annotations
Description: A holoprosencephaly that has material basis in mutation in the homeobox-containing SIX3 gene on chromosome 2p21.
Identifier: DOID:0110872
Synonyms: HPE2
Parent terms: is a autosomal dominant disease; is a holoprosencephaly
Evidence codes: ISO sequence orthology; ISS sequence or structural similarity

Genes annotated directly (2):
- Six3 (SIX homeobox 3): ISO from CTD; ISO from OMIM; ISO from ClinVar PMID:10369266; 1 more
- Nsd1 (nuclear receptor binding SET domain protein 1): ISO from ClinVar PMID:25741868
